Transcription factor: LHX6 (LIM homeobox 6)
Species: Homo sapiens
Database: ChEA3 tissue library, breast
Content: genes co-expressed with the factor in samples of this tissue

Co-expressed genes (300):
LILRP1, CICP13, LINC02694, GPHA2, TMEM273, TMEM97P2, CA15P1, C2CD4D, CEACAMP5, TP53TG3GP, CCDC149, KRTAP9-3, RP4-614C10.1, RFPL3, RP11-544H14.1, RP11-615I2.3, GAMTP2, MED15P6, PRAMEF26, RP4-593A12.1, MRPS33P3, NEK4P2, AC007136.1, AC090505.5, NUTM1,
AC069154.4, RP11-478B9.3, LLNLF-136C3.1, FEM1AP4, DKKL1, HNRNPA1P40, OLIG3, TAAR5, MTND2P20, KRT18P4, IGHV2OR16-5, ZP3, CDK20, PRDX3P3, KCNK16, ABC9-43961700F1.1, FAM220BP, EXOSC3P2, OR52A1, MIPEPP1, OR6C4, RP11-158L12.2, INKA2, RILP, RP11-118D22.3,
RP11-434C1.5, AKR1D1P1, AKR1B1P6, RP11-575G13.3, CCL17, AC009014.3, OR5B3, GGTLC5P, RP11-88L20.1, CTD-2343P13.1, MED15P7, RP11-359P18.5, MTCYBP10, RP11-48O20.5, ACCS, AC004987.10, AC073091.2, KRTAP10-10, IGHV3OR16-16, TBC1D22A, HNRNPA1P69, KRTAP9-2, STRCP1, SOST, RP11-385M4.3,
AC007908.1, AC073150.6, TECTB, RP11-278L15.4, RP5-1059H15.1, MYCLP2, OTOG, RP11-224O19.5, CTC-327F10.1, RP11-21G20.4, RP11-98L5.5, AF121897.4, RP11-758H6.1, OR51E1, FLYWCH1P1, MAGEB5, ANKRD63, ANKS6, RP11-638O6.1, FEM1AP2, RABL2B, RP11-427E4.1, ELOCP32, RP11-278L15.3, MTHFD2P4,
GGTLC4P, RP11-98P2.1, REXO1L3P, RPS12P15, ARL5AP2, RP11-12A20.4, GSTA5, CCNB1IP1P1, IGKV2OR2-1, RBFOX3, AL133247.3, RP4-810F7.1, QRSL1P2, AL360294.1, HOXB1, DNAJB3P, OR52B2, RFPL3S, ELOCP30, C1orf94, P2RX6, CDIPTOSP, AC005722.4, CTD-2315A10.2, UNC93B6,
RP11-366M4.18, ATOH1, MTND4P21, GGT3P, AKR1B10P1, RP11-365D9.1, MTND4P25, RP4-663N10.3, RPL7P25, RP4-753D5.3, GOLGA2P1, CCDC187, CPNE9, PLEKHD1, SPATA31E2P, JADE2, C9orf85, ZNF423, FEM1AP1, OR5AK3P, GLI1, VAX2, RP11-265D19.7, SPATA31C2, MAGEL2,
RCC2P7, RP11-295B17.6, KCNK4, RP11-740D6.3, PHB1P2, BPIFA4P, OR51R1P, RP11-228G3.1, RP11-138A23.1, CTD-2008P7.7, RAB9BP1, AC005077.5, CTD-2336O2.2, HYAL6P, PRAMEF11, PRPH, OR1P1, CEND1, ESCO1, DCAF13P3, GGT8P, RAET1M, CCNT2P1, ITIH6, OR4R3P,
MTND6P10, RP11-813B8.2, TRBV6-4, NUP210P1, HMGB4, MTND5P23, CCDC140, RP4-609E1.2, PIP5K1P2, ZNF16, RP11-986E7.2, RP11-428F18.2, RP11-249C24.12, KRTAP9-8, CFC1B, STRC, OR8B12, GPR61, TEX56P, RP11-144A16.5, ZNF526, GRAMD4P1, KRTAP12-3, RNF138P2, C19orf84,
MROH3P, GUCY2GP, OR10AF1P, ARGFXP1, RCC2P5, OR51I1, SATL1, RNF113B, PHKBP1, YRDCP2, SIGLEC11, SPATA22, NME1P1, RP11-191L9.5, CES4A, LL0XNC01-16G2.1, RP11-12A20.13, RPL5P16, CCL24, PHB1P14, RP6-186E3.1, MTHFD1P1, RP11-505K9.3, CDC20P1, IGHVIII-67-4,
ZNF214, RP11-344L13.1, RP3-455E7.1, CTB-52I2.4, BNIP3P2, CFL1P7, RP11-272M24.2, HCN4, NR1H3, RP3-474G15.1, KLF14, EIF2AP4, SPDYE19P, RP11-507J18.1, KALRN, RP3-486D24.1, STKLD1, PSD2, RP11-841C19.4, KIAA1614, AF003529.2, GAS2L2, OR7E4P, GPR3, ANKRD33,
RPS11P6, OR10J6P, AC074117.13, RP11-96K14.1, AC009541.1, PRRT4, GTF3AP6, IGHV1OR15-2, OR10N1P, BCLAF1P1, TPTE2, GGTLC3, UBE3AP2, MARCHF10, ROBO3, TUBB8P5, GOLGA8S, CSTP2, AQP2, ACER1, AC213203.1, IL31RA, DDX39BP2, GLI2, GPN2,
GJA4, GS1-259H13.13, PRAMEF17, KLF18, ARF4P4, FAR2, RP11-468N14.10, RNF220, OR5AL1, NPC1L1, FSD1, RP11-959I15.1, PPIAP7, AL928654.7, RP11-534I8.1, KRT18P24, VXN, SNX18P23, OR52S1P, VN1R96P, ZNF790, PTGER1, ZNF587P1, RP13-580B18.2, NPR1
